Gene list: hsa-miR-106a-5p
Species: Homo sapiens
Database: Harmonizome dataset MiRTarBase microRNA Targets
Link: http://mirtarbase.mbc.nctu.edu.tw/php/detail.php?mirtid=MIRT000374
Set type: microRNA
Association: target gene-microRNA associations from low-throughput or high-throughput microRNA targeting studies
Measurement: association by data aggregation

Genes (57):
- EIF4G2 (eukaryotic translation initiation factor 4 gamma 2)
- RB1 (RB transcriptional corepressor 1)
- FAS (Fas cell surface death receptor)
- CKAP2 (cytoskeleton associated protein 2)
- RPH3A (rabphilin 3A)
- CYP19A1 (cytochrome P450 family 19 subfamily A member 1)
- ZBTB47 (zinc finger and BTB domain containing 47)
- SIPA1L3 (signal induced proliferation associated 1 like 3)
- RAD23B (RAD23 nucleotide excision repair protein B)
- NOTCH2 (notch receptor 2)
- MYLIP (myosin regulatory light chain interacting protein)
- APP (amyloid beta precursor protein)
- SMG1 (SMG1 nonsense mediated mRNA decay associated PI3K related kinase)
- PELI1 (pellino E3 ubiquitin protein ligase 1)
- CHTF8 (chromosome transmission fidelity factor 8)
- RTN3 (reticulon 3)
- KPNA2 (karyopherin subunit alpha 2)
- SEPTIN2 (septin 2)
- PRPF8 (pre-mRNA processing factor 8)
- HEATR1 (HEAT repeat containing 1)
- CUL4A (cullin 4A)
- HOXC11 (homeobox C11)
- CCDC47 (coiled-coil domain containing 47)
- AGO1 (argonaute RISC component 1)
- SDHA (succinate dehydrogenase complex flavoprotein subunit A)
- PRRC2A (proline rich coiled-coil 2A)
- DCBLD2 (discoidin, CUB and LCCL domain containing 2)
- TTLL12 (tubulin tyrosine ligase like 12)
- COL2A1 (collagen type II alpha 1 chain)
- RNF182 (ring finger protein 182)
- WEE1 (WEE1 G2 checkpoint kinase)
- ZNF598 (zinc finger protein 598, E3 ubiquitin ligase)
- HIPK3 (homeodomain interacting protein kinase 3)
- CHST14 (carbohydrate sulfotransferase 14)
- E2F1 (E2F transcription factor 1)
- IL10 (interleukin 10)
- EIF3M (eukaryotic translation initiation factor 3 subunit M)
- MTF1 (metal regulatory transcription factor 1)
- GNB1 (G protein subunit beta 1)
- TFG (trafficking from ER to golgi regulator)
- PPP2R1A (protein phosphatase 2 scaffold subunit Aalpha)
- RUNX1 (RUNX family transcription factor 1)
- ARID4B (AT-rich interaction domain 4B)
- CYB561D1 (cytochrome b561 family member D1)
- RDH11 (retinol dehydrogenase 11)
- ARHGAP5 (Rho GTPase activating protein 5)
- CDKN1A (cyclin dependent kinase inhibitor 1A)
- VEGFA (vascular endothelial growth factor A)
- XIAP (X-linked inhibitor of apoptosis)
- PUDP (pseudouridine 5'-phosphatase)
- MTMR3 (myotubularin related protein 3)
- SH3BP5L (SH3 binding domain protein 5 like)
- DLST (dihydrolipoamide S-succinyltransferase)
- RTCA (RNA 3'-terminal phosphate cyclase)
- SIRPA (signal regulatory protein alpha)
- ARL9 (ARF like GTPase 9)
- VDAC1 (voltage dependent anion channel 1)
